Organism: Xenopus laevis
Source: Alliance of Genome Resources disease annotations
Evidence codes: IEA electronic annotation

Associated genes (2):
- stard7.L (StAR related lipid transfer domain containing 7 L homeolog): implicated via orthology, IEA based on STARD7 (Hsa)
- stard7.S (StAR related lipid transfer domain containing 7 S homeolog): implicated via orthology, IEA based on STARD7 (Hsa)

Disease: familial adult myoclonic epilepsy 2
A familial adult myoclonic epilepsy characterized by onset of tremor affecting the fingers, hand, and voice in adolescence or young adulthood with somewhat later onset of rhythmic myoclonic jerks and generalized tonic-clonic seizures that has material basis in a heterozygous 5-bp repeat expansion in STARD7 on chromosome 2q11.2.
Identifier: DOID:0111692
Synonyms: ADCME; BAFME2; benign adult familial myoclonic epilepsy 2; benign adult familial myoclonic epilepsy type 2; cortical myoclonus and epilepsy, autosomal dominant; FAME2
Parent terms: is a autosomal dominant disease; is a familial adult myoclonic epilepsy
